# heterotrimeric G-protein complex (GO:0005834)

Organism: Rattus norvegicus
Source: miEAA, GO Annotations indirect mature

microRNAs (2):
rno-miR-290 rno-miR-30e-5p
